Organism: Homo sapiens
Source: Enrichr library Jensen DISEASES
Set type: genes associated with a disease
Resource: http://diseases.jensenlab.org/

Genes (14):
NEU3, HEXA, CTSD, ACP2, GM2A, PSAP, BSG, GAA, SUMF1, ARSA, OGA, GNPTAB, GNPTG, SORT1

Set: inclusion-cell disease
